Macrocephaly-intellectual disability-neurodevelopmental disorder-small thorax syndrome
Homo sapiens, Orphanet rare diseases and associated genes

A rare multiple congenital anomalies/dysmorphic syndrome with intellectual disability, characterized by macrocephaly, intellectual disability, seizures, dysmorphic facial features (including tall forehead, downslanting palpebral fissures, hypertelorism, depressed nasal bridge, and macrostomia), megalencephaly, and small thorax. Other reported features are umbilical hernia, muscular hypotonia, global developmental delay, autistic behavior, and café-au-lait spots, among others.

Identifier: ORPHA:457485
Parent terms: is a Multiple congenital anomalies/dysmorphic syndrome-intellectual disability; is a Genetic multiple congenital anomalies/dysmorphic syndrome-intellectual disability

Associated genes (1):
- MTOR (mechanistic target of rapamycin kinase): disease-causing germline mutation(s) (gain of function), PMID:25851998 PMID:26542245
